Gene list: PMC7940623-41467 2021 21725 MOESM11 ESM.xlsx-Extended Data Table 9 regulons-POU4F1 POU4F1
Species: Homo sapiens
Database: Enrichr library Rummagene transcription factors
Study: PMC7940623
Set type: gene sets mined from supplementary tables of open-access papers
Resource: https://rummagene.com/

Genes (45):
- ABLIM3 (actin binding LIM protein family member 3)
- ABTB2 (ankyrin repeat and BTB domain containing 2)
- AHNAK2 (AHNAK nucleoprotein 2)
- ARHGEF7 (Rho guanine nucleotide exchange factor 7)
- CA10 (carbonic anhydrase 10 (inactive))
- CCDC122 (coiled-coil domain containing 122)
- CDC42BPA (CDC42 binding protein kinase alpha)
- CDIN1 (CDAN1 interacting nuclease 1)
- FIGN (fidgetin, microtubule severing factor)
- GAL3ST1 (galactose-3-O-sulfotransferase 1)
- GFOD1 (Gfo/Idh/MocA-like oxidoreductase domain containing 1)
- GRAMD1B (GRAM domain containing 1B)
- HIVEP1 (HIVEP zinc finger 1)
- HIVEP2 (HIVEP zinc finger 2)
- ISLR2 (immunoglobulin superfamily containing leucine rich repeat 2)
- KCNB1 (potassium voltage-gated channel subfamily B member 1)
- KIF5C (kinesin family member 5C)
- LINGO1 (leucine rich repeat and Ig domain containing 1)
- LMO1 (LIM domain only 1)
- LUZP1 (leucine zipper protein 1)
- MAML2 (mastermind like transcriptional coactivator 2)
- MTMR11 (myotubularin related protein 11)
- NIPAL3 (NIPA like domain containing 3)
- OLFM1 (olfactomedin 1)
- ONECUT2 (one cut homeobox 2)
- OSBPL1A (oxysterol binding protein like 1A)
- PDE4D (phosphodiesterase 4D)
- PLEKHM1 (pleckstrin homology and RUN domain containing M1)
- PRUNE2 (prune homolog 2 with BCH domain)
- PTPRO (protein tyrosine phosphatase receptor type O)
- PURG (purine rich element binding protein G)
- RAP1GAP (RAP1 GTPase activating protein)
- RAPH1 (Ras association (RalGDS/AF-6) and pleckstrin homology domains 1)
- RTN4RL1 (reticulon 4 receptor like 1)
- SETD1B (SET domain containing 1B, histone lysine methyltransferase)
- SLC17A6 (solute carrier family 17 member 6)
- SLC1A2 (solute carrier family 1 member 2)
- SNTB2 (syntrophin beta 2)
- STAC2 (SH3 and cysteine rich domain 2)
- TMEM266 (transmembrane protein 266)
- TPBGL (trophoblast glycoprotein like)
- TRIB2 (tribbles pseudokinase 2)
- UBASH3B (ubiquitin associated and SH3 domain containing B)
- ZFHX3 (zinc finger homeobox 3)
- ZNF804A (zinc finger protein 804A)
